Organism: Homo sapiens
Source: DGIdb

Targets (5):
- CELA1 (chymotrypsin like elastase 1): inhibitor; GuideToPharmacology
- CTSA (cathepsin A): inhibitor; GuideToPharmacology
- CYP24A1 (cytochrome P450 family 24 subfamily A member 1): PharmGKB
- IFNL3 (interferon lambda 3): FDA
- KRAS (KRas proto-oncogene, GTPase): inhibitor; ChEMBL

Compound: TELAPREVIR
